Organism: Bos taurus
Source: Gene Ontology annotations
Aspect: molecular function
Evidence codes: IBA biological aspect of ancestor; IEA electronic annotation

Genes annotated directly (4):
- CHSY1 (chondroitin sulfate synthase 1): enables, IBA; IEA
- CHSY3 (chondroitin sulfate synthase 3): enables, IBA; IEA
- CSGALNACT1 (chondroitin sulfate N-acetylgalactosaminyltransferase 1): enables, IBA; IEA
- CSGALNACT2 (chondroitin sulfate N-acetylgalactosaminyltransferase 2): enables, IBA

Shown not to apply (2):
- CHPF (chondroitin polymerizing factor): enables, IBA
- CHPF2 (chondroitin polymerizing factor 2): enables, IBA

GO term: glucuronosyl-N-acetylgalactosaminyl-proteoglycan 4-beta-N-acetylgalactosaminyltransferase activity
Catalysis of the reaction: D-glucuronyl-N-acetyl-1,3-beta-D-galactosaminylproteoglycan + UDP-N-acetylgalactosamine = N-acetyl-D-galactosaminyl-1,4-beta-D-glucuronyl-N-acetyl-1,3-beta-D-galactosaminylproteoglycan + UDP.
Identifier: GO:0047238
Synonyms: glucuronyl-N-acetylgalactosaminylproteoglycan 4-beta-N-acetylgalactosaminyltransferase activity; glucuronyl-N-acetylgalactosaminylproteoglycan beta-1,4-N-acetylgalactosaminyltransferase activity; N-acetylgalactosaminyltransferase II activity
Parent terms: is a acetylgalactosaminyltransferase activity
